microRNA set: Dclre1c
Species: Mus musculus
Database: miEAA, miRTarBase mature

microRNAs (5):
- mmu-miR-706
- mmu-miR-10b-5p
- mmu-miR-339-5p
- mmu-miR-1b-3p
- mmu-miR-10a-5p
